GO term: positive regulation of mitochondrial calcium ion concentration
Species: Mus musculus
Database: Gene Ontology annotations
Description: Any process that increases the concentration of calcium ions in mitochondria.
Identifier: GO:0051561
Synonyms: elevation of calcium ion concentration in mitochondria; elevation of calcium ion concentration in mitochondrion; elevation of mitochondrial calcium ion concentration; mitochondrial calcium ion concentration elevation
Parent terms: is a mitochondrial calcium ion homeostasis
Aspect: biological process
Evidence codes: IBA biological aspect of ancestor; IEA electronic annotation; IMP mutant phenotype; ISO sequence orthology; ISS sequence or structural similarity

Genes annotated directly (11):
- Atp2a1 (ATPase, Ca++ transporting, cardiac muscle, fast twitch 1): involved in, IEA; ISO
- Bnip3 (BCL2/adenovirus E1B interacting protein 3): involved in, ISO; IEA
- Grin1 (glutamate receptor, ionotropic, NMDA1 (zeta 1)): involved in, ISO
- Grin2a (glutamate receptor, ionotropic, NMDA2A (epsilon 1)): involved in, ISO
- Mcu (mitochondrial calcium uniporter): involved in, IMP PMID:21685886; ISO; IEA
- Mcur1 (mitochondrial calcium uniporter regulator 1): involved in, ISS; IBA; IEA; ISO
- Micu1 (mitochondrial calcium uptake 1): involved in, ISS; IEA; ISO
- Micu2 (mitochondrial calcium uptake 2): involved in, IMP PMID:23409044
- Rap1gds1 (RAP1, GTP-GDP dissociation stimulator 1): involved in, ISO
- Slc25a23 (solute carrier family 25 (mitochondrial carrier; phosphate carrier), member 23): involved in, ISS; IEA; ISO
- Tgm2 (transglutaminase 2, C polypeptide): involved in, IMP PMID:24349085; IEA; ISO
